Sendai virus (strain Fushimi): curated Gene Ontology annotations
Source: UniProt-GOA
Evidence codes: EXP inferred from experiment; IDA direct assay; ISS sequence or structural similarity

GTPase activity (molecular function, GO:0003924)
- L (RNA-directed RNA polymerase L): enables, ISS

exo-alpha-sialidase activity (molecular function, GO:0004308)
- HN (Hemagglutinin-neuraminidase): enables, ISS

molecular adaptor activity (molecular function, GO:0060090)
- N (Nucleoprotein): enables, EXP PMID:25551399

host cell cytoplasm (cellular component, GO:0030430)
- P/V/C (Phosphoprotein): located in, ISS

negative stranded viral RNA transcription (biological process, GO:0039697)
- P/V/C: involved in, IDA PMID:17855540
- N: involved in, IDA PMID:17855540

symbiont-mediated suppression of host JAK-STAT cascade via inhibition of STAT1 activity (biological process, GO:0039563)
- P/V/C: involved in, ISS
